GO term: DNA (cytosine-5-)-methyltransferase activity, acting on CpG substrates
Species: Xenopus tropicalis
Database: Gene Ontology annotations
Description: Catalysis of the reaction: S-adenosyl-L-methionine + CpG (in DNA) = S-adenosyl-L-homocysteine + 5-MeCpG (in DNA).
Identifier: GO:0051718
Parent terms: is a DNA (cytosine-5-)-methyltransferase activity
Aspect: molecular function
Evidence codes: IEA electronic annotation

Genes annotated directly (1):
- dnmt1 (DNA methyltransferase 1): enables, IEA
